Anthracosis
Homo sapiens, Harmonizome dataset DisGeNET Gene-Disease Associations

Link: https://www.disgenet.org/browser/0/1/0/C0003165
Set type: disease
Association: gene-disease associations curated from genetic association studies
Measurement: genetic association by data aggregation from genome-wide association and other genetic association studies

Genes (57):
- IL1A (interleukin 1 alpha)
- TNF (tumor necrosis factor)
- TNFRSF18 (TNF receptor superfamily member 18)
- NLRP3 (NLR family pyrin domain containing 3)
- LTA (lymphotoxin alpha)
- HSPA1L (heat shock protein family A (Hsp70) member 1 like)
- HSPA1A (heat shock protein family A (Hsp70) member 1A)
- MBL2 (mannose binding lectin 2)
- SPP1 (secreted phosphoprotein 1)
- TGFB1 (transforming growth factor beta 1)
- IL10 (interleukin 10)
- MUC5B (mucin 5B, oligomeric mucus/gel-forming)
- GGTLC3 (gamma-glutamyltransferase light chain family member 3)
- CDKN2A (cyclin dependent kinase inhibitor 2A)
- CASP8 (caspase 8)
- CAT (catalase)
- RBM26 (RNA binding motif protein 26)
- IL4 (interleukin 4)
- MMP3 (matrix metallopeptidase 3)
- SPARC (secreted protein acidic and cysteine rich)
- IL18R1 (interleukin 18 receptor 1)
- IL13 (interleukin 13)
- HSPA2 (heat shock protein family A (Hsp70) member 2)
- HSPA1B (heat shock protein family A (Hsp70) member 1B)
- CCR2 (C-C motif chemokine receptor 2)
- CASP3 (caspase 3)
- ATP1A4 (ATPase Na+/K+ transporting subunit alpha 4)
- HSPA4 (heat shock protein family A (Hsp70) member 4)
- LAMB1 (laminin subunit beta 1)
- UGT8 (UDP glycosyltransferase 8)
- GSTM1 (glutathione S-transferase mu 1)
- GSTT1 (glutathione S-transferase theta 1)
- SELE (selectin E)
- CCR5 (C-C motif chemokine receptor 5)
- MMP7 (matrix metallopeptidase 7)
- CYBA (cytochrome b-245 alpha chain)
- IL17A (interleukin 17A)
- GLI1 (GLI family zinc finger 1)
- CCL5 (C-C motif chemokine ligand 5)
- HLA-DRB1 (major histocompatibility complex, class II, DR beta 1)
- IL18 (interleukin 18)
- RASSF1 (Ras association domain family member 1)
- PTGS2 (prostaglandin-endoperoxide synthase 2)
- BPIFA1 (BPI fold containing family A member 1)
- CX3CR1 (C-X3-C motif chemokine receptor 1)
- LRBA (LPS responsive beige-like anchor protein)
- MMP1 (matrix metallopeptidase 1)
- CCL2 (C-C motif chemokine ligand 2)
- IL1RN (interleukin 1 receptor antagonist)
- IL1B (interleukin 1 beta)
- BCL2 (BCL2 apoptosis regulator)
- SOD2 (superoxide dismutase 2)
- GGT1 (gamma-glutamyltransferase 1)
- IL6 (interleukin 6)
- FLACC1 (flagellum associated containing coiled-coil domains 1)
- OGG1 (8-oxoguanine DNA glycosylase)
- MMP2 (matrix metallopeptidase 2)
